# negative regulation of mitotic nuclear division

Organism: Homo sapiens
Source: Harmonizome dataset GO Biological Process Annotations 2025
Set type: biological process
Association: gene-biological process associations from curated gene annotations
Measurement: association by literature curation

Genes (9):
AURKAIP1, BMP4, BMP7, CHEK1, FBXO5, NME6, TOM1L1, TOM1L2, USP44

Link: http://amigo.geneontology.org/amigo/term/GO:0045839
